# ZNRD1

Organism: Homo sapiens
Source: Harmonizome dataset Pathway Commons Protein-Protein Interactions
Set type: interacting protein
Association: protein-protein associations from low-throughput or high-throughput protein-protein interaction data
Measurement: association by data aggregation

zinc ribbon domain containing 1. This gene encodes a DNA-directed RNA polymerase I subunit. The encoded protein contains two potential zinc-binding motifs and may play a role in regulation of cell proliferation. The encoded protein may be involved in cancer and human immunodeficiency virus progression. Alternative splicing results in multiple transcript variants. [provided by RefSeq, Jul 2013] (NCBI Entrez Gene Database, 30834)

Genes (19):
APOA1, ATXN2, CIC, DUSP1, GFI1B, GPR20, HAX1, HNF4A, IL15, IVNS1ABP, MAX, MYC, NFKBIB, NONO, SACS, SERPINA3, TAF1, UBE2I, ZNF593

Link: http://www.ncbi.nlm.nih.gov/gene/30834
